Organism: Homo sapiens
Source: Rat Genome Database disease ontology annotations
Evidence codes: IAGP association of genotype and phenotype

Genes annotated directly (1):
- GALNT2 (polypeptide N-acetylgalactosaminyltransferase 2): IAGP from ClinVar; IAGP from OMIM; IAGP from ClinVar PMID:25741868; 2 more

Disease: congenital disorder of glycosylation type IIt
A congenital disorder of glycosylation type II that is characterized by global developmental delay, poor overall growth, severely impaired intellectual development with absent language, and behavioral abnormalities and that has material basis in homozygous mutation in the GALNT2 gene on chromosome 1q41.
Identifier: DOID:0051049
Synonyms: CDG2T; CDG IIt; CDGIIt
Parent terms: is a congenital disorder of glycosylation type II; is a autosomal recessive disease
